Organism: Macaca mulatta
Source: Gene Ontology annotations
Aspect: cellular component
Evidence codes: IEA electronic annotation

Genes annotated directly (2):
- CPSF6 (cleavage and polyadenylation specific factor 6): located in, IEA
- SMC6 (structural maintenance of chromosomes 6): located in, IEA

GO term: interchromatin granule
A class of nuclear body measuring 20-25 nm in diameter and distributed throughout the interchromatin space, linked together by thin fibrils. They are believed to be storage centers for various snRNAs, snRNPs, serine/arginine-rich proteins and RNA polymerase II. A typical mammalian cell contains 25-50 clusters of interchromatin granules. Interchromatin granule clusters do not contain the heterogeneous nuclear RNA-binding proteins (hnRNPs).
Identifier: GO:0035061
Synonyms: ICG
Parent terms: is a nuclear body
